positive regulation of cell projection organization
Mus musculus, Gene Ontology annotations

Any process that activates or increases the frequency, rate or extent of the process involved in the formation, arrangement of constituent parts, or disassembly of cell projections.

Identifier: GO:0031346
Synonyms: positive regulation of cell projection organisation; up regulation of cell projection organization; up-regulation of cell projection organization; upregulation of cell projection organization
Parent terms: is a regulation of cell projection organization; is a positive regulation of cellular component organization
Regulates: positively regulates cell projection organization
Child terms with annotated genes: positive regulation of neuron projection development (240); positive regulation of axonogenesis (100); positive regulation of dendrite morphogenesis (70); positive regulation of plasma membrane bounded cell projection assembly (145); positive regulation of neuron projection arborization (8); positive regulation of lamellipodium organization (37); positive regulation of dendritic spine maintenance (9)
Aspect: biological process
Further genes annotated only to more specific terms: 476
Evidence codes: IDA direct assay; IEA electronic annotation; IMP mutant phenotype; ISO sequence orthology

Genes annotated directly (11):
- Efemp1 (epidermal growth factor-containing fibulin-like extracellular matrix protein 1): involved in, ISO
- Itga2 (integrin alpha 2): involved in, ISO; IEA
- Kat2a (K(lysine) acetyltransferase 2A): involved in, ISO
- Lcn2 (lipocalin 2): involved in, ISO; IEA
- Mtor (mechanistic target of rapamycin kinase): involved in, IEA
- Ntrk2 (neurotrophic tyrosine kinase, receptor, type 2): involved in, IEA
- Plek2 (pleckstrin 2): acts upstream of or within, IMP PMID:10419454
- Plxnb2 (plexin B2): involved in, IEA
- Prl2c2 (prolactin family 2, subfamily c, member 2): acts upstream of or within, IDA (positively regulates cell projection organization) PMID:16876275
- Prom2 (prominin 2): involved in, IEA; ISO
- Rab8b (RAB8B, member RAS oncogene family): involved in, ISO
